GO term: cellular response to pyrimidine ribonucleotide
Species: Danio rerio
Database: Gene Ontology annotations
Description: Any process that results in a change in state or activity of a cell (in terms of movement, secretion, enzyme production, gene expression, etc.) as a result of a pyrimidine ribonucleotide stimulus.
Identifier: GO:1905835
Parent terms: is a cellular response to nitrogen compound; is a cellular response to oxygen-containing compound; is a response to pyrimidine ribonucleotide
Aspect: biological process
Evidence codes: IBA biological aspect of ancestor

Genes annotated directly (1):
- p2ry6 (pyrimidinergic receptor P2Y6): involved in, IBA
